Organism: Mus musculus
Source: miEAA, miRPathDB GO Cellular component mature

microRNAs (6):
- mmu-miR-1983
- mmu-miR-1b-3p
- mmu-miR-3097-5p
- mmu-miR-3964
- mmu-miR-412-3p
- mmu-miR-471-3p

microRNA set: presynaptic membrane
